# intracellular monoatomic cation homeostasis

Organism: Xenopus tropicalis
Source: Gene Ontology annotations
Aspect: biological process
Evidence codes: IBA biological aspect of ancestor; IEA electronic annotation

A homeostatic process involved in the maintenance of a steady state level of monoatomic cations within a cell. Monatomic cations (also called simple cations) are cations consisting of exactly one atom.

Genes annotated directly (2):
- cln3 (ceroid-lipofuscinosis, neuronal 3): acts upstream of or within, IEA
- fxn (frataxin): acts upstream of or within, IEA

Genes annotated directly: involved in, IBA (7):
slc39a6 slc39a14 slc39a8 slc39a12 slc39a10 slc39a5 slc39a4

Further genes annotated to more specific terms (172):
abcb6, abcb7, aco1, anxa6, asph, atp12al, atp13a1, atp13a2, atp13a3, atp13a4, atp13a5, atp13a5l, atp13a5l.2, atp13al, atp1a1, atp1a2, atp1a3, atp1b1, atp1b2, atp1b3, atp2a1, atp2a2, atp2a3, atp2b1, atp2b2,
atp2b3, atp2c1, atp2c2, atp4a, atp4b, atp6ap1, atp6ap1.2, atp6ap1l, atp6v0a1, atp6v0a2, atp6v0a4, atp6v0d1, atp6v0d2, atp6v1b1, atp6v1b2, atp6v1d, atp6v1h, atp7a, atp7b, bola2B, calcb, casr, cav1, cav2, cav3,
cav3.2, ccdc47, cd40, cherp, cisd1, clcc1, cyb561, cybrd1, dhrs7c, dmxl1, dmxl2, edn1, edn2, edn3, fbxl5, frrs1, fth1, fthi, glrx3, gpr39, gpr89b, hamp, hamp2, herpud1, inhbc,
ireb2, iscu, kcnh1, kcnk16, letm1, LOC100127794, LOC100487899, LOC100487926, LOC100488346, LOC100494846, LOC101730384, LOC101730999, LOC101732366, LOC116406486, mcu, mcub, mcur1, MGC75752, MGC76132, MGC79725, micu1, micu2, micu3, ncoa4, pdzd8,
pth1r, rgn, ryr1, ryr3, scara5, sco1, selenok, slc11a1, slc11a2, slc24a1, slc24a2, slc24a4, slc24a5, slc30a1, slc30a10, slc30a5, slc30a7, slc30a9, slc35g1, slc39a13, slc39a7, slc39a9, slc4a1, slc4a10, slc4a2,
slc4a3, slc4a4, slc4a5, slc4a7, slc4a8, slc4a9, slc7a11, slc8a1, slc8a2, slc8a3, slc9a1, slc9a2, slc9a2l, slc9a3, slc9a4, slc9a5, slc9a6, slc9a7, slc9a8, slc9a9, smdt1, stc1, stc2, stim1, stim2,
sv2b, tcirg1, tfr2, tfrc, tgm2, thada, tmco1, tmem165, tmem178a, tmem203, tmem64, tmem87b, tnfrsf11a, trpc1, trpc2, trpc3, trpc4, trpc5, trpc6, XB5932841, XB5937757, zng1b

Identifier: GO:0030003
Synonyms: cellular monoatomic cation homeostasis
Parent terms: is a intracellular monoatomic ion homeostasis; is a monoatomic cation homeostasis
Child terms with annotated genes: intracellular calcium ion homeostasis (86); intracellular copper ion homeostasis (4); intracellular iron ion homeostasis (26); intracellular zinc ion homeostasis (12); intracellular sodium ion homeostasis (9); intracellular potassium ion homeostasis (9); intracellular manganese ion homeostasis (2); regulation of intracellular pH (40)
